Set: PMC9710780-pone.0278155.s001.xlsx-Down-reg DEG-L56CCb
Species: Homo sapiens
Database: Enrichr library Rummagene signatures
Study: PMC9710780
Set type: gene sets mined from supplementary tables of open-access papers
Resource: https://rummagene.com/

Labelled down (1211):
AACS ABCB10 ABCB9 ABCC5 ABL1 ABLIM2 ABR ACAD9 ACBD3 ACER3 ACTN4 ACTR2 ACTR3B ACYP2 ADAM11 ADAM19 ADAMTS8 ADAR ADCY2 ADCY3 ADCY5 ADCY6 ADD2 ADGRA1 ADGRB1
ADGRB2 ADORA1 ADTRP AFAP1 AGAP2 AGBL4 AGO1 AGO2 AGPAT5 AHDC1 AIG1 AKIRIN1 ALG8 AMBRA1 ANAPC5 ANAPC7 ANKMY1 ANKRD24 ANKRD27 ANKRD33B ANKRD7 ANKS1A ANKS3 ANKS6 ANO10
ANXA5 AP1B1 AP1S3 AP3B2 APBA2 APBB2 APLF AREL1 ARHGAP20 ARHGAP22 ARHGAP39 ARHGEF2 ARHGEF7 ARID1A ARIH2 ARL13B ARMC2 ARNT ARNT2 ARPC2 ARRDC1 ARSG ASAP2 ASCC2 ASIC2
ASPSCR1 ASTN2 ASXL2 ATAD2B ATCAY ATF7IP2 ATG14 ATG16L1 ATG7 ATOSA ATP11A ATP2B2 ATP8B1 ATP8B2 ATR ATRN ATXN1 ATXN7L1 AXIN1 AZIN2 B3GALNT2 B3GAT1 B9D1 BAALC BACE1
BACH2 BBOF1 BBS4 BCL11A BCL2L1 BCR BDH1 BDP1 BICC1 BICD1 BICDL1 BICRAL BMAL2 BMPR2 BORCS5 BRAP BRCC3 BRD1 BRINP1 BRSK1 BRSK2 BSN C2CD3 CABP1 CACNA1A
CACNA1G CACNB1 CACNB4 CACNG2 CACNG3 CALU CAMK1 CAMK1G CAMK2A CAMK4 CAMKK2 CAMSAP1 CAMTA1 CARF CARNMT1 CASKIN1 CBFA2T2 CCDC12 CCDC14 CCDC191 CCDC24 CCDC28A CCDC32 CCDC57 CCM2
CCS CCSER2 CCZ1 CCZ1B CD276 CDC14B CDC14C CDC42SE2 CDK5RAP1 CDR2 CDYL CELF1 CELF4 CENATAC CENPP CEP164 CEP43 CEP57L1 CEP68 CEP83 CERS4 CERS5 CFAP221 CHCHD6 CHKA
CHP1 CHRD CHRM2 CHSY1 CIRBP CLDN12 CLHC1 CLINT1 CLK4 CLSTN3 CMC2 CMIP CMTM4 CNIH3 CNNM2 CNOT10 CNOT6 CNTN3 COG1 COL16A1 COL19A1 COL24A1 COL5A3 COMMD1 COQ4
CORO2B CORO6 COX15 CPLX1 CPPED1 CRB1 CREG1 CRK CRYL1 CRYM CSAD CSGALNACT1 CSGALNACT2 CSNK1D CSRNP2 CTCF CTNNBIP1 CTTNBP2 CTTNBP2NL CUX1 CX3CL1 CYRIA CYRIB CYTH1 CYTH3
DAG1 DAP3 DCAKD DCLK1 DDAH1 DDHD1 DDI2 DDX10 DDX50 DENND2B DENND3 DENND5A DENND6B DGKH DGKI DGKZ DHDDS DHRS7B DHTKD1 DHX32 DHX57 DIP2B DLC1 DLEU7 DLG5
DLGAP2 DLGAP3 DLGAP4 DNAAF11 DNAAF4 DNAAF9 DNAH7 DNAJC11 DNAJC16 DNAJC17 DNAJC24 DNAJC5G DNAJC6 DNM2 DNMT3A DPH7 DRC4 DYNC2I1 DYNC2LI1 DYSF E2F3 ECHDC1 ECHDC2 EEIG2 EFCAB6
EFR3B EIF3K EIF4E2 EIPR1 ELAPOR1 ELAVL2 ELOVL6 EMC3 EML6 EP400 EPB41L4B EPC1 EPHA5 EPN2 EPS15L1 ERCC1 ERCC3 ERCC8 ERGIC1 ERI3 ERICH1 ESCO1 ESYT2 ETFA ETS2
ETV1 ETV6 EVI5L EVL EXOC1 EXOC7 EXT1 EXTL1 FAM120A FAM168A FAM184A FAM193B FAM222B FAM76A FAM78B FAM81A FANCA FANCM FARP2 FARS2 FAXC FBXL12 FBXO11 FBXO16 FBXO27
FBXO31 FBXO32 FBXO36 FBXW11 FBXW2 FBXW4 FBXW8 FGF22 FGF9 FGGY FHIP1B FHL1 FHL2 FKTN FLYWCH1 FNBP4 FOXK1 FOXK2 FOXO3 FSIP1 FSTL4 FUS FUT8 FYTTD1 GAB2
GAB4 GABBR2 GABRD GABRG3 GALNT11 GALNT14 GALNT17 GALNT2 GAREM1 GATAD2B GBF1 GFOD1 GFRA2 GGT7 GIPC1 GIT2 GK5 GLCE GLE1 GLS2 GLYR1 GMDS GMPS GNAI3 GNB5
GNL1 GOLGA1 GON4L GPC1 GPCPD1 GPM6B GPR107 GPR155 GPR158 GRAMD1B GRAMD4 GRID1 GRIN2A GSE1 GSG1L GTF2H1 HABP4 HAGHL HARS1 HDAC4 HDAC5 HDHD5 HEATR3 HGSNAT HIBADH
HIPK2 HIVEP1 HIVEP2 HK1 HLTF HM13 HMGXB3 HMOX2 HNRNPD HNRNPL HOMER1 HOMER2 HRH1 HRH2 HS2ST1 HS3ST2 HSD17B12 ICA1 IFFO1 IFT122 IFT43 IFT54 IFT81 IFT88 ILDR2
IMMP1L INO80 INTS10 INTS3 INTS9 IP6K1 IQCH IQCK IQSEC1 IQSEC2 IQSEC3 ITGB1BP1 ITPK1 JAK1 JAKMIP1 JARID2 JCAD JPH1 JPH3 KANSL3 KATNIP KBTBD11 KBTBD12 KCMF1 KCNAB1
KCNB1 KCNH1 KCNH3 KCNIP3 KCNK10 KCNMA1 KCNN1 KCNN2 KCNQ1 KCTD1 KCTD20 KDM2B KDM3B KDM4B KHDC4 KIAA0232 KIAA0319L KIAA0825 KIAA1217 KIAA1549 KIAA1549L KIAA1671 KIF17 KIF21B KIF3B
KIF3C KIF5C KIF9 KIFBP KIFC3 KLF7 KLHDC10 KLHL22 KLHL42 KLHL8 KMT5B KPNA3 KSR1 LARP4B LATS1 LCLAT1 LDAH LENG8 LHFPL4 LIN52 LINS1 LIPA LMTK3 LPCAT3 LPGAT1
LRFN2 LRP6 LRRC28 LRRC39 LRRC8B LRRN2 LUC7L2 LURAP1 LUZP1 LYPD8 LZTS1 MADD MAFK MAGI1 MAL2 MAML3 MAN2C1 MAP3K12 MAP3K13 MAP3K3 MAP4 MAP6 MAPK11 MAPK4 MAPK8
MAPT MARCHF2 MARCHF4 MARK1 MARK2 MAST3 MAST4 MAU2 MAVS MCCC2 MCF2L MCM3AP MCM9 MECP2 MECR MED14 MED15 MED27 MEF2D METAP1 METTL15 METTL15P1 METTL16 METTL6 MFAP3
MFHAS1 MGAT5B MGLL MGRN1 MICAL2 MICU1 MINDY2 MINK1 MKX MLH3 MLXIP MMP17 MMP24 MNAT1 MOB3B MOGS MOK MORN4 MPG MPPED1 MPRIP MRI1 MROH1 MRPL33 MRPL45
MRRF MSANTD2 MSH2 MSH3 MSL1 MSL2 MTG2 MTHFD1L MTMR1 MTMR12 MTMR3 MTMR4 MTOR MTR MXI1 MYO18A MYO19 MYO5C MZF1 NAA11 NAALADL2 NAB1 NAGPA NAPEPLD NASP
NAV1 NAV2 NCALD NCAN NCEH1 NCK1 NCK2 NCLN NCOA5 NCOA6 NCOR2 NECTIN1 NEDD9 NEK10 NETO1 NEU3 NEURL1 NEXMIF NF1 NFASC NFAT5 NFATC2IP NFE2L2 NFIC NFIX
NFKB1 NGEF NGLY1 NIPA1 NLN NMD3 NOL10 NOL4L NOL9 NOXA1 NPEPL1 NPHP4 NPTX1 NPTX2 NPTXR NR4A1 NR4A3 NRBP2 NREP NRG2 NRN1 NRXN3 NSMCE2 NSRP1 NTRK2
NTRK3 NUAK1 NUMB NUMBL NUP214 NUP85 NUS1 OCA2 ORC3 OSBP2 OSBPL10 OSBPL6 OSTF1 OSTM1 OTUD7A OVOL2 PACRGL PAFAH1B1 PAIP2 PALM PALM2AKAP2 PCNX2 PCNX4 PCSK1 PDE10A
PDE1B PDE4A PDE4B PDE6B PDE7A PDPR PDZD7 PDZD8 PDZRN3 PFDN1 PFKFB3 PGAP2 PGBD1 PGBD2 PGBD5 PHACTR1 PHACTR3 PHACTR4 PHC1 PHC2 PHF20 PHF24 PHYKPL PI4KA PIBF1
PID1 PIGL PIGU PIGZ PIK3R1 PIP5K1C PITPNA PITPNM2 PITPNM3 PKD1 PKNOX2 PLAG1 PLCL2 PLEC PLEKHA6 PLEKHG1 PLEKHG5 PLEKHM1 PLGRKT PLOD2 PLXDC1 PLXNA2 PMM2 PNN POLA1
POLR1A POLR3B POM121 POM121B POM121C POMGNT1 POMT1 POP1 POU2F1 POU2F2 PPARD PPARGC1B PPEF1 PPFIA1 PPFIBP1 PPM1A PPM1H PPM1L PPME1 PPP1R13B PPP1R14C PPP1R16B PPP1R3E PPP1R7 PPP2R2C
PPP2R5E PPP6R1 PPP6R2 PRICKLE1 PRKCA PRKCE PRKCQ PRKCZ PRKRIP1 PRMT7 PRMT8 PRPF40B PRRC2B PSEN1 PTCH2 PTCHD4 PTH2R PTPN11 PTPN3 PTPN5 PTPN9 PTPRB PTPRG PTPRJ PTPRS
PUM3 PUS7 PXDN QRICH1 QTRT1 R3HCC1L R3HDM2 RAB11FIP3 RAB11FIP4 RAB15 RAB26 RAB30 RAB37 RAB40A RAB40AL RAB40B RAB40C RAB7A RABEPK RABL2A RABL2B RAD54L2 RAI1 RALA RALGPS1
RANBP10 RAP1GAP RAPGEF1 RAPGEF4 RAPGEFL1 RASGRF1 RASSF5 RBFOX1 RBFOX2 RBM25 RBM4 RBM6 RBMS1 RC3H1 RCAN2 REEP1 REEP2 RFC3 RFLNA RFTN1 RGS6 RGS7 RHOBTB2 RHOT2 RIC1
RIC8B RIMBP2 RIMKLA RIMKLB RIMS1 RINT1 RIPK1 RMND5B RNF111 RNF112 RNF121 RNF168 RNF217 RNF24 RNF34 RNF38 RNFT1 RNFT2 RORB RPAIN RPGRIP1L RPH3A RPN1 RPRD1B RPRD2
RPS6KL1 RRP1B RSPH3 RSU1 RTN4R RTN4RL1 RTN4RL2 RUBCN RUFY1 RUSC2 RXFP1 SAMD4A SAMD5 SAMD8 SANBR SAP30BP SARM1 SBNO1 SCAI SCAMP5 SCAP SCARB1 SCFD2 SCLT1 SCN3B
SDF4 SEC13 SEC14L5 SEC22A SECISBP2 SEMA4B SEMA5A SEMA5B SERINC5 SERTAD2 SETBP1 SETD2 SF3B1 SFI1 SFPQ SFXN4 SGCD SGIP1 SGSM2 SH2B1 SH3BP5 SH3GL1 SH3PXD2A SH3RF1 SH3RF3
SHANK1 SHANK2 SHC3 SHISA9 SHLD1 SHLD2 SIDT1 SIL1 SIN3A SIRT2 SIRT5 SKI SKIL SLC11A2 SLC12A6 SLC13A3 SLC15A4 SLC1A1 SLC1A2 SLC20A1 SLC22A10 SLC22A25 SLC22A9 SLC23A2 SLC25A25
SLC25A36 SLC25A37 SLC27A1 SLC27A4 SLC2A6 SLC30A3 SLC35D4 SLC35G2 SLC36A1 SLC39A11 SLC43A2 SLC44A5 SLC68A1 SLC6A17 SLC75A1 SLC7A6 SLC7A8 SLC8A2 SLC8A3 SLC9A8 SMAD3 SMARCC1 SMG7 SMIM8 SMURF1
SMYD2 SNRK SNRNP70 SNX24 SNX30 SNX32 SNX8 SOBP SOCS5 SOCS7 SOHLH1 SORBS1 SORCS3 SP3 SPATA7 SPEG SPG11 SPG7 SPIRE1 SPNS2 SPOP SPPL2B SPRED1 SPRED2 SPRY2
SPTBN2 SPTLC1 SREBF1 SRGAP2 SRGAP3 SRP54 SSBP4 SSTR2 ST3GAL1 ST3GAL2 ST6GAL1 ST6GAL2 ST8SIA5 STAG3 STK32C STOX2 STRN STUM STX18 STX1A STX2 STX3 STX6 STXBP1 SUCLA2
SULT1A1 SULT1A2 SULT1A3 SULT1A4 SUMF1 SUMF2 SUN1 SUSD6 SVOP SYCE1 SYNDIG1 SYNGAP1 SYNGR1 SYNJ2 SYNPO SYNPO2 SYT12 SYT16 SYT5 SYTL2 SZT2 TACC2 TAF1 TAF1L TAF2
TAF4B TAMALIN TAMM41 TANGO6 TARBP1 TASP1 TBC1D12 TBC1D22A TBC1D9 TBCA TBL1XR1 TDG TECPR1 TECPR2 TEFM TESC TET2 TET3 TFB1M TFCP2 THADA THRAP3 TLN2 TMCC1 TMCO1
TMEM120B TMEM132B TMEM134 TMEM168 TMEM175 TMEM178B TMEM266 TMEM38A TMEM87A TNK2 TNR TNRC18 TNRC6C TOM1L2 TOP3A TPCN1 TPCN2 TPM4 TRAF3 TRAK1 TRAM2 TRAPPC10 TRAPPC12 TRAPPC13 TRAPPC9
TRIM44 TRIM54 TRIM9 TRIP4 TRMT9B TRNAU1AP TRPC1 TRPM2 TSC2 TSEN2 TSHZ3 TSLIG1 TSPOAP1 TTC5 TTC7A TTC7B TTLL11 TTYH1 TUB TUBGCP5 TULP4 TVP23A TXNL4A TYRO3 U2SURP
UBAP2 UBE2D2 UBE2J1 UBE2O UBE2QL1 UCK2 UEVLD UGGT2 ULK4 UNC13A UNC13B UNC45A UNC5A URB1 URI1 USP12 USP32 USP37 USP4 USP6 UST UTP6 UVSSA VASH1 VCL
VGF VGLL4 VIPR1 VKORC1L1 VOPP1 VPS8 VSIG10 VSTM2B VWA5B2 WAPL WASHC5 WDFY1 WDR11 WDR12 WDR20 WDR27 WDR31 WIPF2 WNK2 WSB1 WWC1 WWP2 XKR4 XPC XPO6
XXYLT1 XYLB YJU2B YY1AP1 ZBBX ZBTB35 ZBTB4 ZBTB46 ZC3H7B ZC4H2 ZDHHC23 ZFP2 ZFP64 ZFP82 ZFR2 ZFYVE21 ZFYVE27 ZFYVE28 ZGRF1 ZHX3 ZNF106 ZNF117 ZNF236 ZNF25 ZNF266
ZNF346 ZNF354A ZNF398 ZNF407 ZNF420 ZNF449 ZNF490 ZNF561 ZNF562 ZNF592 ZNF595 ZNF609 ZNF652 ZNF667 ZNF704 ZNF708 ZNF716 ZNF718 ZNF726 ZNF728 ZNF732 ZNF76 ZNF786 ZNF846 ZNF880
ZNF90 ZNRF1 ZNRF2 ZRANB3 ZSCAN5A ZSCAN5B ZSCAN5C ZSCAN5DP ZSWIM5 ZSWIM6 ZYX
